Organism: Xenopus tropicalis
Source: Gene Ontology annotations
Aspect: cellular component
Evidence codes: IBA biological aspect of ancestor; IEA electronic annotation; ISS sequence or structural similarity

Genes annotated directly (4):
- ilf2 (interleukin enhancer binding factor 2): located in, ISS
- pes1 (pescadillo ribosomal biogenesis factor 1): located in, IEA; ISS
- utp25 (UTP25, small subunit processor component): located in, IEA; ISS
- plk4 (polo like kinase 4): located in, ISS

Genes annotated directly: located in, IEA | is active in, IBA (59):
- frg1 (FSHD region gene 1)
- nop16 (NOP16 nucleolar protein)
- wdr74 (WD repeat domain 74)
- mybbp1a (MYB binding protein 1a)
- ftsj3 (FtsJ RNA methyltransferase homolog 3)
- pum3 (pumilio RNA binding family member 3)
- brix1 (BRX1, biogenesis of ribosomes)
- rpf1 (ribosome production factor 1 homolog)
- rbm28 (RNA binding motif protein 28)
- endov (endonuclease V)
- nol12 (nucleolar protein 12)
- riox2 (ribosomal oxygenase 2)
- pak1ip1 (PAK1 interacting protein 1)
- nsun5 (NOP2/Sun RNA methyltransferase 5)
- prkrip1 (PRKR interacting protein 1)
- exosc4 (exosome component 4)
- rbm19 (RNA binding motif protein 19)
- nip7 (NIP7, nucleolar pre-rRNA processing protein)
- mrto4 (MRT4 homolog, ribosome maturation factor)
- dhx33 (DEAH-box helicase 33)
- imp4 (IMP4, U3 small nucleolar ribonucleoprotein)
- nol11 (nucleolar protein 11)
- nolc1 (nucleolar and coiled-body phosphoprotein 1)
- rdm1 (RAD52 motif containing 1)
- parp2 (poly(ADP-ribose) polymerase 2)
- nifk (nucleolar protein interacting with the FHA domain of MKI67)
- wdr43 (WD repeat domain 43)
- utp15 (UTP15, small subunit processome component)
- exosc5 (exosome component 5)
- ddx18 (DEAD-box helicase 18)
- exosc10 (exosome component 10)
- nsa2 (NSA2, ribosome biogenesis homolog)
- nom1 (nucleolar protein with MIF4G domain 1)
- gtpbp4 (GTP binding protein 4)
- abt1 (activator of basal transcription 1)
- dimt1 (DIM1 rRNA methyltransferase and ribosome maturation factor)
- nol8 (nucleolar protein 8)
- bud23 (BUD23, rRNA methyltransferase and ribosome maturation factor)
- rbm34 (RNA binding motif protein 34)
- nle1 (notchless homolog 1)
- bms1 (BMS1, ribosome biogenesis factor)
- dhx9 (DEAH-box helicase 9)
- gnl2 (guanine nucleotide binding protein-like 2 (nucleolar))
- noc3l (NOC3-like DNA replication regulator)
- eri1 (exoribonuclease 1)
- aopep (aminopeptidase O (putative))
- c1d (C1D nuclear receptor corepressor)
- nop53 (NOP53 ribosome biogenesis factor)
- exosc6 (exosome component 6)
- mak16 (MAK16 homolog)
- tbl3 (transducin (beta)-like 3)
- parp1 (poly(ADP-ribose) polymerase 1)
- npm1 (nucleophosmin (nucleolar phosphoprotein B23, numatrin))
- nop2 (NOP2 nucleolar protein)
- rps19bp1 (ribosomal protein S19 binding protein 1)
- dedd (death effector domain containing)
- wdr75 (WD repeat domain 75)
- lyar (Ly1 antibody reactive)
- ebna1bp2 (EBNA1 binding protein 2)

Genes annotated directly: located in, IEA (152):
aen, alkbh2, aptx, arl4a, arl6ip4, bop1, c1qbp, capn3, ccdc86, daxx, ddx11, ddx21, ddx27, ddx47, ddx49, ddx5, ddx52, ddx54, ddx56, dedd2, dgcr8, dis3, drosha, eif6, emg1,
esf1, exosc1, exosc2, exosc3, exosc7, exosc8, exosc9, fbl, fcf1, fen1, gar1, get3, gtpbp10, h1-0, habp4, hand1, hus1, imp3, isg20l2, jmjd6, kdm2b, kdm5a, khnyn, krr1, lin28a,
lin28b, LOC116410964, mars1, mcrs1, mdm2, mdn1, midn, mphosph10, mtrex, mus81, nat10, nek11, nek2, nf1, ngdn, nhp2, noazfp, nol10, nol6, nol9, nono, nop10, nop14, nop56, nop58,
nsun2, nucleolin, nudt16, nvl, ola1, pa2g4, pdcd11, phf2, pin4, plk2, plk3, polr1b, polr1e, polr1f, polr1h, polr2i, polr2k, pop4, pop5, pop7, ppan, ppp1ca, ppp1cc, prkdc, pwp1,
pwp2, pym1, rbbp6, rcc2, rcl1, rgs2, rpf2, rpl3, rpp30, rps3, rps3a, rrp8, rrp9, rsl1d1, sap30, sbds, senp3, senp5, sin3a, slx9, smg6, srp19, srp68, ssrp1, stk35l,
taf1b, tex10, tgs1, toe1, top2a, top2b, trmt1l, tsen34, utp11, utp14a, utp18, utp23, utp3, utp6, wdr18, wdr3, wdr46, wdr55, XB1017155, zc3h12a, zc3h12b, zc3h12c, zcchc17, zcchc7, zmat3,
znf593, zpr1

Genes annotated directly: located in, ISS; IEA | is active in, IBA (4):
zcchc4, llph, spty2d1, gnl3

Genes annotated directly: located in, ISS; IEA (7):
- dcaf13 (DDB1 and CUL4 associated factor 13)
- fmr1 (fragile X messenger ribonucleoprotein 1)
- meaf6 (MYST/Esa1-associated factor 6)
- n4bp1 (nedd4 binding protein 1)
- pno1 (partner of NOB1 homolog)
- sap30l (SAP30-like)
- wdr12 (WD repeat domain 12)

Genes annotated directly: is active in, IBA (56):
aatf actr2 adad1 adad2 adar adarb1 adarb2 bysl cdc14a cdc14b cdkn2aip ddx1 ddx24 ddx55 dhx37 eif4a3 fam32a gnl3l gpatch4 grwd1 katnbl1 kri1 LOC100488585 LOC100495408 LOC101733645
LOC116406508 LOC116408633 LOC116408634 lsm6 mdfic noc2l nol7 nop9 npm2 npm3 nusap1 parp3 pinx1 rbis riox1 rpp14 rsl24d1 sco2 sdad1 surf6 tcof1 tent4b top1 top1.2 top1mt
ttf1 upf3a upf3b urb1 urb2 zcchc9

Further genes annotated to more specific terms (23):
dkc1, mmd, nfatc1, noc4l, polr1a, polr1c, polr2e, polr2f, polr2h, polr2l.2, pop1, rpp21, rpp38, rps13, rps7, rrp7a, snu13, taf1a, taf1c, taf1d, utp20, utp4, wdr36

GO term: nucleolus
A small, dense body one or more of which are present in the nucleus of eukaryotic cells. It is rich in RNA and protein, is not bounded by a limiting membrane, and is not seen during mitosis. Its prime function is the transcription of the nucleolar DNA into 45S ribosomal-precursor RNA, the processing of this RNA into 5.8S, 18S, and 28S components of ribosomal RNA, and the association of these components with 5S RNA and proteins synthesized outside the nucleolus. This association results in the formation of ribonucleoprotein precursors; these pass into the cytoplasm and mature into the 40S and 60S subunits of the ribosome.
Identifier: GO:0005730
Parent terms: is a intracellular membraneless organelle; part of nuclear lumen
Child terms with annotated genes: RNA polymerase I transcription regulator complex (3); fibrillar center (1); nucleolar ribonuclease P complex (6); RNA polymerase I complex (10); box H/ACA snoRNP complex (4); small-subunit processome (42); Pwp2p-containing subcomplex of 90S preribosome (5); t-UTP complex (1); UTP-C complex (2); Mpp10 complex (3); eNoSc complex (1); PeBoW complex (3)
